Organism: Caenorhabditis elegans
Source: WormEnrichr
Each entry lists genes linked to the term through PubMed papers that mention both.

## gluconeogenesis (GO:0006094)
Genes: clk-1, daf-16, daf-2, hxk-1, sir-2.1, glp-4, nhr-49, fbp-1

## glycolytic process (GO:0006096)
Genes: sir-2.3, daf-16, ogt-1, daf-2, akt-1, aak-2, sgk-1, slo-1

## heart development (GO:0007507)
Genes: dpff-1, unc-68, csq-1, lgg-1, mpk-1

## heat acclimation (GO:0010286)
Genes: hif-1, daf-16, daf-2, vit-2, hsp-16.2, egl-9, F46C5.9

## hemidesmosome assembly (GO:0031581)
Genes: pat-12, epi-1, igdb-2, vab-10, unc-52, smo-1, ifb-1

## intrinsic apoptotic signaling pathway (GO:0097193)
Genes: ced-13, egl-1, isp-1, nuo-6, ced-9

## lipid transport involved in lipid storage (GO:0010877)
Genes: rme-1, nog-1, rab-7, tbc-2, rme-6, cup-5, rab-5

## mRNA destabilization (GO:0061157)
Genes: henn-1, rrf-1, rde-1, alg-1, glh-1, alg-2, lin-14

## mRNA splice site selection (GO:0006376)
Genes: let-23, rnp-3, dpy-10, mog-2, let-363, fem-3

## microvillus organization (GO:0032528)
Genes: dlg-1, let-413, erm-1, ifo-1, ifc-2, ifb-2

## mitochondrial electron transport, NADH to ubiquinone (GO:0006120)
Genes: nuaf-3, daf-16, atp-2, nuaf-1, nuo-1

## mitochondrial electron transport, cytochrome c to oxygen (GO:0006123)
Genes: glb-26, isp-1, fzo-1, pdr-1, CYTB, mev-1, nuo-1

## mitochondrial respiratory chain complex I assembly (GO:0032981)
Genes: nuaf-3, isp-1, nuaf-1, CYTB, nuo-1

## mitochondrion disassembly (GO:0061726)
Genes: hsf-1, ced-3, gsnl-1, cps-6, ced-9

## negative regulation of TOR signaling (GO:0032007)
Genes: daf-16, mrp-1, pmk-1, daf-15, skn-1

## negative regulation of axon guidance (GO:1902668)
Genes: ced-10, unc-5, unc-6, mom-5, unc-115, unc-73, mig-2

## negative regulation of cGMP biosynthetic process (GO:0030827)
Genes: gcy-33, egl-4, rgs-2, rgs-3, gcy-27, odr-1, F46C5.9, gcy-34

## negative regulation of cGMP metabolic process (GO:0030824)
Genes: gcy-33, egl-4, rgs-2, rgs-3, gcy-27, odr-1, F46C5.9, gcy-34

## negative regulation of centrosome cycle (GO:0046606)
Genes: zyg-1, let-711, rsa-2, ccr-4, zyg-9

## negative regulation of dauer larval development (GO:0061067)
Genes: daf-4, daf-1, sma-6, daf-7, dbl-1

## negative regulation of defense response (GO:0031348)
Genes: daf-16, elt-2, tir-1, npr-12, skn-1

## negative regulation of dephosphorylation (GO:0035305)
Genes: daf-16, egg-5, mbk-2, egg-4, cdk-1

## negative regulation of endopeptidase activity (GO:0010951)
Genes: ced-3, cul-4, ced-4, csp-3, ced-9

## negative regulation of organelle assembly (GO:1902116)
Genes: cki-1, unc-97, lig-4, cdt-1, cdc-6, cul-4, unc-52

## negative regulation of peptidase activity (GO:0010466)
Genes: ced-3, cul-4, ced-4, csp-3, ced-9

## negative regulation of protein dephosphorylation (GO:0035308)
Genes: daf-16, egg-5, mbk-2, egg-4, cdk-1

## negative regulation of protein import into nucleus (GO:0042308)
Genes: cki-1, daf-16, lig-4, cdt-1, cdc-6, cul-4, rde-4

## negative regulation of protein localization to nucleus (GO:1900181)
Genes: hsf-1, daf-16, hcf-1, nhr-23, pmk-1, nhr-60

## non-canonical Wnt signaling pathway (GO:0035567)
Genes: vang-1, prkl-1, mig-5, bar-1, kin-19, wrm-1, sys-1

## nuclear envelope reassembly (GO:0031468)
Genes: atx-2, sao-1, swsn-2.2, ham-3, lem-4, mel-28

## nuclear pore distribution (GO:0031081)
Genes: ncbp-2, lmn-1, tcer-1, puf-8, gld-1, mel-28, ego-1

## nuclear pore organization (GO:0006999)
Genes: lmn-1, ran-1, lem-3, lem-2, gld-1, mel-28, ego-1, emr-1

## nucleotide-excision repair, DNA incision (GO:0033683)
Genes: nth-1, ape-1, ung-1, exo-3, apn-1, helq-1

## organelle transport along microtubule (GO:0072384)
Genes: sid-1, nud-1, dyn-1, rab-7, dyrb-1

## organic anion transport (GO:0015711)
Genes: clh-1, unc-25, unc-47, folt-1, ceh-6, unc-30, oct-2, oat-1

## phosphate ion transport (GO:0006817)
Genes: dlg-1, let-413, itr-1, ipp-5, par-3

## positive regulation of ATPase activity (GO:0032781)
Genes: emb-4, gon-2, lin-12, gem-1, catp-6

## positive regulation of GTPase activity (GO:0043547)
Genes: let-23, lst-4, dyn-1, lin-1, let-60, rab-5, mpk-1, vps-34

## positive regulation of MAPK cascade (GO:0043410)
Genes: daf-16, lin-1, rog-1, fpn-1.1, lrr-1, sek-1, let-60, mpk-1

## positive regulation of Notch signaling pathway (GO:0045747)
Genes: daf-3, glp-1, daf-16, bre-5, lag-2, lin-12, daf-5, daf-12


Collection: GO Biological Process AutoRIF
